membrane tubulation
Danio rerio, Gene Ontology annotations

A membrane organization process resulting in the formation of a tubular projection. This may face inwardly (as in tubular membrane invaginations) or outwardly (as in endosomal tubules).

Identifier: GO:0097749
Parent terms: is a membrane organization
Child terms with annotated genes: endosome membrane tubulation (1)
Aspect: biological process
Evidence codes: ISS sequence or structural similarity

Genes annotated directly (1):
- opa1 (OPA1 mitochondrial dynamin like GTPase): involved in, ISS

Further genes annotated to more specific terms (1):
coro1ca
